PD003180
Homo sapiens, Probes & Drugs

Targets (13):
- ADA (adenosine deaminase): biochemical pActivity 4.26
- ADORA1 (adenosine A1 receptor): agonist; biochemical pActivity 5.4; cellular pActivity 8.55
- ADORA2A (adenosine A2a receptor): agonist; biochemical pActivity 6.75
- ADORA2B (adenosine A2b receptor): biochemical pActivity 7.6
- ADORA3 (adenosine A3 receptor): agonist; biochemical pActivity 6.76; cellular pActivity 6.19
- AMPC: biochemical pActivity 4.15
- HIF1A (hypoxia inducible factor 1 subunit alpha): biochemical pActivity 5.2
- HSP90AA1 (heat shock protein 90 alpha family class A member 1): biochemical pActivity 5.04
- HSP90B1 (heat shock protein 90 beta family member 1): biochemical pActivity 5.41
- LMNA (lamin A/C): biochemical pActivity 4.72
- MAPK1 (mitogen-activated protein kinase 1): biochemical pActivity 4.92
- RXFP1 (relaxin family peptide receptor 1): biochemical pActivity 5.4
- TP53 (tumor protein p53): biochemical pActivity 4.75
